Campomelic dysplasia
Homo sapiens, Enrichr library Rare Diseases AutoRIF Gene Lists

Set type: genes associated with a disease
Resource: https://amp.pharm.mssm.edu/geneshot/

Genes (85):
- ATR (ATR checkpoint kinase)
- SIN3A (SIN3 transcription regulator family member A)
- CDK4 (cyclin dependent kinase 4)
- CANT1 (calcium activated nucleotidase 1)
- SHH (sonic hedgehog signaling molecule)
- XYLT1 (xylosyltransferase 1)
- SOX3 (SRY-box transcription factor 3)
- KCNJ16 (potassium inwardly rectifying channel subfamily J member 16)
- ZFY (zinc finger protein Y-linked)
- OSR1 (odd-skipped related transcription factor 1)
- SOX8 (SRY-box transcription factor 8)
- ACD (ACD shelterin complex subunit and telomerase recruitment factor)
- GATA4 (GATA binding protein 4)
- MMP13 (matrix metallopeptidase 13)
- TAGLN (transgelin)
- HP (haptoglobin)
- PRKAR1A (protein kinase cAMP-dependent type I regulatory subunit alpha)
- ETV5 (ETS variant transcription factor 5)
- IER5L (immediate early response 5 like)
- FH (fumarate hydratase)
- GLI1 (GLI family zinc finger 1)
- SOX5 (SRY-box transcription factor 5)
- GDNF (glial cell derived neurotrophic factor)
- SOX2 (SRY-box transcription factor 2)
- NR5A1 (nuclear receptor subfamily 5 group A member 1)
- SOX9 (SRY-box transcription factor 9)
- TBX4 (T-box transcription factor 4)
- SOX10 (SRY-box transcription factor 10)
- PGD (phosphogluconate dehydrogenase)
- WWP2 (WW domain containing E3 ubiquitin protein ligase 2)
- MCC (MCC regulator of Wnt signaling pathway)
- MAP2K6 (mitogen-activated protein kinase kinase 6)
- MIA (MIA SH3 domain containing)
- CAMK1D (calcium/calmodulin dependent protein kinase ID)
- SRA1 (steroid receptor RNA activator 1)
- COL1A2 (collagen type I alpha 2 chain)
- SPR (sepiapterin reductase)
- SRY (sex determining region Y)
- SOX11 (SRY-box transcription factor 11)
- TRIO (trio Rho guanine nucleotide exchange factor)
- DHX35 (DEAH-box helicase 35)
- COL9A1 (collagen type IX alpha 1 chain)
- HOXD1 (homeobox D1)
- AREG (amphiregulin)
- WT1 (WT1 transcription factor)
- EDN1 (endothelin 1)
- RET (ret proto-oncogene)
- SOX14 (SRY-box transcription factor 14)
- DYRK1A (dual specificity tyrosine phosphorylation regulated kinase 1A)
- STS (steroid sulfatase)
- AMH (anti-Mullerian hormone)
- SOX6 (SRY-box transcription factor 6)
- COL11A2 (collagen type XI alpha 2 chain)
- KCNJ2 (potassium inwardly rectifying channel subfamily J member 2)
- SOX21 (SRY-box transcription factor 21)
- RUNX2 (RUNX family transcription factor 2)
- DLX2 (distal-less homeobox 2)
- COL2A1 (collagen type II alpha 1 chain)
- TBX18 (T-box transcription factor 18)
- SOX4 (SRY-box transcription factor 4)
- STAT3 (signal transducer and activator of transcription 3)
- RP1 (RP1 axonemal microtubule associated)
- COL1A1 (collagen type I alpha 1 chain)
- ZFX (zinc finger protein X-linked)
- C2 (complement C2)
- SF1 (splicing factor 1)
- WDR35 (WD repeat domain 35)
- NKX2-5 (NK2 homeobox 5)
- NR0B1 (nuclear receptor subfamily 0 group B member 1)
- SOX17 (SRY-box transcription factor 17)
- STAR (steroidogenic acute regulatory protein)
- TK1 (thymidine kinase 1)
- DYRK1B (dual specificity tyrosine phosphorylation regulated kinase 1B)
- MED25 (mediator complex subunit 25)
- COL9A3 (collagen type IX alpha 3 chain)
- MED12 (mediator complex subunit 12)
- MOK (MOK protein kinase)
- ALPL (alkaline phosphatase, biomineralization associated)
- PLOD2 (procollagen-lysine,2-oxoglutarate 5-dioxygenase 2)
- COL10A1 (collagen type X alpha 1 chain)
- IRS1 (insulin receptor substrate 1)
- COL9A2 (collagen type IX alpha 2 chain)
- TES (testin LIM domain protein)
- DCAF7 (DDB1 and CUL4 associated factor 7)
- CDKN2B (cyclin dependent kinase inhibitor 2B)
